Organism: Homo sapiens
Source: miEAA, miRWalk GO mature

microRNAs (30):
hsa-miR-191-5p, hsa-miR-138-5p, hsa-miR-17-5p, hsa-miR-151a-5p, hsa-miR-200c-3p, hsa-miR-30c-5p, hsa-miR-129-5p, hsa-miR-129-2-3p, hsa-let-7d-5p, hsa-let-7b-5p, hsa-miR-92a-3p, hsa-miR-34a-5p, hsa-miR-340-5p, hsa-miR-524-5p, hsa-miR-34b-3p, hsa-miR-30b-5p, hsa-miR-181a-5p, hsa-miR-1-3p, hsa-miR-374b-5p, hsa-miR-375-3p, hsa-miR-124-3p, hsa-miR-21-5p, hsa-miR-141-3p, hsa-miR-98-5p, hsa-miR-200b-3p,
hsa-miR-132-3p, hsa-miR-148b-3p, hsa-miR-335-5p, hsa-miR-204-5p, hsa-miR-128-3p

microRNA set: GO0003215 cardiac right ventricle morphogenesis
